Organism: Homo sapiens
Source: miEAA, miRWalk GO mature

microRNAs (27):
hsa-let-7a-5p, hsa-let-7d-5p, hsa-miR-101-3p, hsa-miR-106a-5p, hsa-miR-106b-5p, hsa-miR-1260b, hsa-miR-130a-3p, hsa-miR-130b-3p, hsa-miR-135a-5p, hsa-miR-15a-5p, hsa-miR-16-5p, hsa-miR-17-5p, hsa-miR-195-5p, hsa-miR-196a-5p, hsa-miR-20a-5p, hsa-miR-222-3p, hsa-miR-328-3p, hsa-miR-335-5p, hsa-miR-3620-3p, hsa-miR-375-3p, hsa-miR-423-3p, hsa-miR-484, hsa-miR-500a-5p, hsa-miR-520c-3p, hsa-miR-532-3p,
hsa-miR-590-3p, hsa-miR-93-5p

microRNA set: GO0033130 acetylcholine receptor binding
